Set: AKT1
Organism: Homo sapiens
Source: Harmonizome dataset Hub Proteins Protein-Protein Interactions
Set type: hub protein
Association: protein-hub protein associations from aggregated protein-protein interaction data
Measurement: association by data aggregation
v-akt murine thymoma viral oncogene homolog 1. The serine-threonine protein kinase encoded by the AKT1 gene is catalytically inactive in serum-starved primary and immortalized fibroblasts. AKT1 and the related AKT2 are activated by platelet-derived growth factor. The activation is rapid and specific, and it is abrogated by mutations in the pleckstrin homology domain of AKT1. It was shown that the activation occurs through phosphatidylinositol 3-kinase. In the developing nervous system AKT is a critical mediator of growth factor-induced neuronal survival. Survival factors can suppress apoptosis in a transcription-independent manner by activating the serine/threonine kinase AKT1, which then phosphorylates and inactivates components of the apoptotic machinery. Mutations in this gene have been associated with the Proteus syndrome. Multiple alternatively spliced transcript variants have been found for this gene. [provided by RefSeq, Jul 2011] (NCBI Entrez Gene Database, 207)
Link: http://www.ncbi.nlm.nih.gov/gene/207

Genes (332):
ACAP1 ACIN1 ACLY ACTA1 ADRB2 AGAP2 AHNAK AHSG AK1 AKT1 AKT1S1 AKT2 AKTIP ALYREF APLP2 APOH APPL1 AR ARFIP2 ARHGAP29 ARHGAP32 ARHGEF15 ARRB1 ARRB2 ASXL1
ATM ATXN1 BAD BAX BCL10 BCL2L1 BCL2L11 BPGM BRAF BRCA1 BTBD10 CAMKK1 CAMKK2 CARHSP1 CASP3 CASP9 CBY1 CCDC88A CCNC CCNK CCT2 CDC25B CDC37 CDC42 CDK13
CDK2 CDKN1A CDKN1B CELF1 CFLAR CHEK1 CHN2 CHUK CLASRP CLIP3 CLK2 COMMD1 CRABP2 CREB1 CREBBP CSDC2 CSK CSNK1D CSNK2A1 CTNNB1 CTNND2 DLC1 DLGAP2 DNAJB1 DNMT1
EDC3 EEF2K EIF4B EIF4EBP1 EMSY ENAH EP300 EPHA2 ESR1 ESR2 EZH2 EZR FANCA FLNA FLNC FOXA2 FOXG1 FOXO1 FOXO3 FOXO4 FRY GAB2 GATA1 GATA2 GOLGA3
GRB10 GRIN2C GSK3A GSK3B GTF3C1 GUSB H2BC21 H2BC3 H3-3B HAND1 HDAC3 HEPH HJURP HMOX1 HNRNPA1 HSP90AA1 HSP90AB1 HSPA4 HSPB1 HTRA2 HTT IKBKB IKBKG IL1R1 ILF3
ILK IMPDH1 IMPDH2 IRAK1 IRAK2 IRF3 IRS1 IRS2 ITGB1 ITGB3 ITSN1 KCNH2 KHSRP KRT10 KTN1 KYAT1 KYAT3 LBR LMNA LMO7 MAP1S MAP2 MAP2K4 MAP3K11 MAP3K3
MAP3K5 MAP3K8 MAPK14 MAPK3 MAPK8IP1 MAPKAP1 MAPKAPK2 MAPT MARK2 MDM2 MDM4 MED15 METTL1 MS4A2 MST1R MTCP1 MTOR MXD1 MYD88 NCF1 NCF1C NCF4 NCOA4 NCOR2 NDRG2
NEDD4L NF2 NFATC2 NKX3-1 NLE1 NOS3 NOTCH1 NPM1 NR4A1 NUAK1 OPRM1 PAK1 PAK6 PALLD PAWR PCBP1 PDCD4 PDE3A PDE3B PDK1 PDK2 PDPK1 PEA15 PEBP4 PFKFB2
PFKFB3 PGAM5 PHB2 PHLPP1 PHLPP2 PI4K2B PIAS1 PIAS2 PIK3R1 PIKFYVE PKN2 PLCB3 PLCG1 PLEKHA6 PLEKHO1 PLXNA1 PLXNB1 PNISR PPA1 PPARGC1A PPARGC1B PPL PPM1A PPP1CA PPP1R1A
PPP2CA PPP2R1A PPP2R5C PRG2 PRICKLE3 PRKCA PRKCB PRKCD PRKCE PRKCQ PRKCZ PRKD1 PRKD2 PRKDC PRPH PTEN PTK6 PTPN1 PTPN12 RAB3D RAC1 RAF1 RANBP3 RARA RASGRP3
RET RGCC RHEBL1 RICTOR RNF11 RPL23 RPS3 RPS3P2 RPS6 RPS6KB1 RYR2 S1PR1 SAP30 SERTAD4 SETDB1 SH2B2 SH3BP4 SH3RF1 SIK2 SKI SLC9A1 SMAD2 SMAD3 SMAD4 SMAD7
SMARCB1 SMARCC1 SMARCC2 SORBS2 SOX2 SRC SRPK2 SRRM2 SRSF10 SRSF2 SRSF7 SSB STAT1 STK3 STK4 STUB1 SYN1 SYTL1 TAL1 TBC1D1 TBC1D4 TBK1 TCL1A TCL1B TCL6
TERF1 TERT THEM4 THRA TJP2 TNFSF11 TNK2 TOPBP1 TP53BP1 TP53RK TRA2B TRIB3 TSC1 TSC2 TTC3 TWIST1 UBC UBN1 USP8 UXS1 VCP VEGFA VIM WEE1 WNK1
XIAP YAP1 YBX1 YTHDC1 YWHAZ ZFP36L1 ZYX
